Organism: Caenorhabditis elegans
Source: WormBase phenotype annotations

Genes whose perturbation gives this phenotype (7):
- cct-7 (T-complex protein 1 subunit eta): (RNAi) WBPaper00049705
- let-70 (Ubiquitin-conjugating enzyme E2 2): (RNAi) WBPaper00049705
- linc-4 (ncRNA): (RNAi) WBPaper00060185
- M04F3.7 (ncRNA): (RNAi) WBPaper00060185
- nrps-1 (Fatty acid synthase): (allele) WBPaper00049938
- pks-1 (Fatty acid synthase): (allele) WBPaper00049938
- stc-1 (Heat shock 70 kDa protein 13): (RNAi) WBPaper00049705

Phenotype: slow recovery from starvation-induced L1 arrest
Animals exhibit a slow recovery from starvation-induced L1 arrest, compared to controls.
Identifier: WBPhenotype:0002523
Parent terms: is a starvation-induced L1 arrest recovery abnormal
